# GO0004129 cytochrome c oxidase activity

Organism: Mus musculus
Source: miEAA, miRWalk GO mature

microRNAs (4):
mmu-miR-30e-5p, mmu-miR-541-5p, mmu-miR-7b-5p, mmu-miR-9-5p
